Organism: Mus musculus
Source: miEAA, GO Annotations indirect mature

microRNAs (8):
mmu-miR-3961, mmu-miR-10a-5p, mmu-miR-10b-5p, mmu-miR-1b-3p, mmu-miR-669b-5p, mmu-miR-339-5p, mmu-miR-706, mmu-miR-590-3p

microRNA set: 5'-3' exonuclease activity (GO:0008409)
